oligosaccharide catabolic process
Escherichia coli K-12, Gene Ontology annotations

The chemical reactions and pathways resulting in the breakdown of oligosaccharides, molecules with between two and (about) 20 monosaccharide residues connected by glycosidic linkages.

Identifier: GO:0009313
Synonyms: oligosaccharide breakdown; oligosaccharide catabolism; oligosaccharide degradation
Parent terms: is a oligosaccharide metabolic process; is a carbohydrate catabolic process
Child terms with annotated genes: disaccharide catabolic process (9)
Aspect: biological process
Evidence codes: IBA biological aspect of ancestor; IDA direct assay; IEA electronic annotation

Genes annotated directly (4):
- malS (alpha-amylase): involved in, IEA
- mngB (alpha-mannosidase): involved in, IBA
- treC (trehalose-6-phosphate hydrolase): involved in, IBA
- ygjK (glycoside hydrolase): involved in, IDA PMID:18586271

Complexes and other annotated entities (1):
- YgjK glucosidase complex: involved in, IDA PMID:18586271

Further genes annotated to more specific terms (7):
- lacZ (beta-galactosidase)
- treA (periplasmic trehalase)
- ascB (cryptic 6-phospho-beta-glucosidase AscB)
- malQ (4-alpha-glucanotransferase)
- ebgA (evolved beta-D-galactosidase subunit alpha)
- treF (cytoplasmic trehalase)
- melA (alpha-galactosidase)
